Organism: Rattus norvegicus
Source: MSigDB C2, Enrichment Map gene sets
Note: members projected from human orthologs

Genes (26):
- Ptk2b (protein tyrosine kinase 2 beta)
- Map2k2 (mitogen activated protein kinase kinase 2)
- Mapk8 (mitogen-activated protein kinase 8)
- Agt (angiotensinogen)
- Prkca (protein kinase C, alpha)
- Kng2l1 (kininogen 2-like 1)
- Shc1 (SHC adaptor protein 1)
- Mapk1 (mitogen activated protein kinase 1)
- Grb2 (growth factor receptor bound protein 2)
- Plcg1 (phospholipase C, gamma 1)
- Mapk3 (mitogen activated protein kinase 3)
- Raf1 (Raf-1 proto-oncogene, serine/threonine kinase)
- Prkcb (protein kinase C, beta)
- Cdk5 (cyclin-dependent kinase 5)
- F2 (coagulation factor II, thrombin)
- Map2k1 (mitogen activated protein kinase kinase 1)
- Fyn (FYN proto-oncogene, Src family tyrosine kinase)
- Jak2 (Janus kinase 2)
- Stat3 (signal transducer and activator of transcription 3)
- Stat5a (signal transducer and activator of transcription 5A)
- Sos1 (SOS Ras/Rac guanine nucleotide exchange factor 1)
- Stat1 (signal transducer and activator of transcription 1)
- Hras (HRas proto-oncogene, GTPase)
- Mapk14 (mitogen activated protein kinase 14)
- Agtr2 (angiotensin II receptor, type 2)
- Gna11 (G protein subunit alpha 11)

Pathway: BIOCARTA_BIOPEPTIDES_PATHWAY
